PMC9538974-JCB 202111137 TableS3.xlsx-AD16 EX527 Up Genes GO BP-Unnamed 100
Homo sapiens, Enrichr library Rummagene signatures

Study: PMC9538974
Set type: gene sets mined from supplementary tables of open-access papers
Resource: https://rummagene.com/

Labelled up (20):
ARHGEF11 ATP1B1 BCL2L1 CAMK1D CERS2 CNTNAP1 COL14A1 CYTH3 DGKQ EIF2AK3 EIF4EBP2 FZD7 GLI3 GNG2 KCNJ2 NTNG1 PKD1 RAB3B SYNJ2 THRB
